Disease: Episodic tachypnea
Species: Homo sapiens
Database: DisGeNET, all sources
UMLS: C3806218
Class: Finding

Score 0.1 to 0.3 (31):
ACADVL ARL3 FBP1 PDE6D OFD1 CEP104 KIAA0586 KIAA0753 PIBF1 KATNIP RPGRIP1L TCTN3 B9D1 TMEM216 AHI1 MKS1 INPP5E TMEM237 CPLANE1 TCTN1 CSPP1 TCTN2 CEP290 ARMC9 TMEM67
CEP41 CEP120 ARL13B HYLS1 FAM149B1 KIF7
